# DMRT1-21621532-FETAL_OVARY-MOUSE

Organism: Mus musculus (genes given as human orthologs)
Source: Harmonizome dataset ChEA Transcription Factor Binding Site Profiles
Set type: transcription factor binding site profile
Association: gene-transcription factor binding site profile associations from low-throughput or high-throughput transcription factor functional studies
Measurement: association by data aggregation

Genes (109):
IGF2-AS, ZNF606, SLC39A10, DEPDC5, AGPAT3, EP300, TDRD1, DPF3, AIMP2, VMA22, VWA2, ACTR10, IGF2, PCNX2, TMEM144, JCAD, SON, TTLL4, PUF60, CUTA, CMTM3, PMS2, ZNF280C, LARP7, MARCKS,
GUK1, ZNF354B, FAM78B, MORF4L2, RNF146, PTOV1, PATZ1, AS3MT, CKS1B, OGA, NME1, ADGRL1, TMEM185B, AGPAT1, RNF5, NREP, INKA2, NUP153, FLAD1, SWT1, VPS13A, NPM3, SRF, FRMD6, ZGRF1,
IRF2BP1, CNKSR3, MAP3K2, MRPL2, AGER, FUNDC2, TRMT1L, TWF1, TEAD3, IL3RA, BTBD19, RN7SK, MTRES1, LUC7L2, ABLIM1, MYPOP, F8, ZEB2, VWA3B, ZSCAN2, EPB41L3, IMP4, SIX5, KLC4, AUH,
LONP2, FNDC3A, ADAM23, RNASEK, DMPK, PLK3, EPHA7, SHC1, SEC61B, DYNLT4, ACLY, FSD1L, TSN, STK17B, ALOX12, INAVA, ICOSLG, TMEM64, CLIP2, TULP1, H3C7, PHF1, SIL1, ALG2, BHLHE40,
AARS2, GART, NFX1, KDM2B, RPL7L1, BACC1, DCUN1D1, ZNF384, TOB1

Study: PMID:21621532
